coronary artery disease
Homo sapiens, Enrichr library OMIM Expanded

Set type: genes associated with a disease
Resource: http://www.omim.org/downloads

Genes (87):
APC, HMGA2, NR2F1, ADORA2A, TFAP2A, GNAQ, JAK2, AIP, PTK2, PPARA, VIPR1, CDK1, KPNA2, LHCGR, IRS1, HNF4A, EP300, RELA, CAV1, GNAI2, TSHB, NFKB1, CAV3, CXCR2, POU2F1,
CREBBP, IQGAP1, CTBP1, CCND1, IGF1R, EGFR, PON2, LPA, CX3CR1, FUS, BUB1, DRD1, PTPRU, CRHR1, JAK1, ARNT, CGA, CSNK2A2, ADCY5, PLAG1, HNF1B, CEBPA, MEF2A, PTPRK, MEN1,
PPP2CA, DRD2, CSNK2A1, CDX2, ARHGEF4, GNAS, LRP6, GTF2B, OPRD1, AXIN2, PON1, SMAD1, HDAC2, CREB1, AKAP13, FOS, GIPC1, ADCY2, THRA, CTNNB1, ADCY1, PIK3R1, AHR, STAT3, HNF1A,
KL, NCOR2, CCL2, HSP90AA1, TSHR, NHERF1, ADRB2, PTPN13, PRKACA, LHB, RGS18, PTGIR
